Organism: Homo sapiens
Source: Probes & Drugs

Targets (4):
- AMPC: biochemical pActivity 6.2
- HSD17B10 (hydroxysteroid 17-beta dehydrogenase 10): biochemical pActivity 7.3
- POLB (DNA polymerase beta): biochemical pActivity 4.7
- SMN1 (survival of motor neuron 1, telomeric): biochemical pActivity 5.75

Compound: WAY-310733
